Structure: I2 neuron
Species: Caenorhabditis elegans
Database: Alliance of Genome Resources curated wild-type expression
Description: Neuron class of two pharyngeal interneuron.
Identifier: WBbt:0003645
Parent terms: is a pharyngeal interneuron; part of metacorpus
Child terms with annotated genes: I2R (46); I2L (46)

Genes expressed here (2):
- glr-8 (Ionotropic glutamate receptor L-glutamate and glycine-binding domain-containing protein): (Nematoda Life Stage, in situ reporter) PMID:33378642
- inx-19 (Innexin-19): (Nematoda Life Stage, in situ reporter) PMID:33378642

Further genes annotated to more specific terms (45):
- dop-4 (Dopamine receptor 4)
- pros-1 (Homeobox protein prospero homolog 1)
- exc-7 (RRM domain-containing protein)
- npr-22 (Neuropeptide receptor 22)
- alr-1 (Homeobox ARX homolog alr-1)
- ntr-1 (G-protein coupled receptors family 1 profile domain-containing protein;Nematocin receptor 1)
- rig-1 (neuRonal IGCAM)
- ceh-100 (Homeobox domain-containing protein)
- ceh-44 (Homeobox protein cut-like ceh-44)
- aqp-5 (AQuaPorin or aquaglyceroporin related)
- ceh-21 (Homeobox protein ceh-21)
- prdx-2 (Peroxiredoxin prdx-2)
- flp-15 (FMRF-Like Peptide)
- ceh-2 (Homeobox protein ceh-2)
- ceh-58 (Homeobox domain-containing protein)
- ceh-89 (Homeodomain-only protein)
- unc-103 (Cyclic nucleotide-binding domain-containing protein;Potassium voltage-gated channel unc-103)
- ceh-82 (Homeobox domain-containing protein)
- nsy-7 (Transcription factor nsy-7)
- nlp-3 (Neuropeptide-Like Protein)
- srab-4 (Serpentine Receptor, class AB (Class A-like))
- ceh-41 (Homeobox domain-containing protein)
- ser-7 (G-protein coupled receptors family 1 profile domain-containing protein)
- ceh-34 (Homeobox protein ceh-34)
- ceh-48 (One cut domain family member)
- nlp-8 (SFDRMGGTEFGLM)
- ric-19 (Resistance to inhibitors of cholinesterase protein 19)
- ceh-39 (Homeobox protein ceh-39)
- ceh-32 (Homeobox protein ceh-32)
- ceh-38 (Homeobox protein ceh-38;One cut domain family member)
- ceh-79 (Homeobox domain-containing protein)
- eat-4 (Major facilitator superfamily (MFS) profile domain-containing protein;putative vesicular glutamate transporter eat-4)
- ceh-30 (Homeobox protein ceh-30)
- ceh-14 (LIM/homeobox protein ceh-14)
- unc-86 (Transcription factor unc-86)
- tba-2 (Tubulin alpha-2 chain)
- glr-7 (GLutamate Receptor family (AMPA))
- ceh-74 (Homeobox domain-containing protein)
- gur-3 (Gustatory receptor family protein 3)
- rig-5 (Ig-like domain-containing protein)
- unc-47 (Vesicular GABA transporter)
- ceh-88 (Homeobox domain-containing protein)
- srx-22 (7TM GPCR serpentine receptor class x (Srx) domain-containing protein)
- pnc-1 (nicotinamidase)
- ceh-54 (Homeobox domain-containing protein)
